Gene list: GANAXOLONE
Species: Homo sapiens
Database: Enrichr library DGIdb Drug Targets 2024
Set type: protein targets of a drug or compound
Resource: https://dgidb.org/

Genes (16):
GABRA1 GABRA5 EHMT2 GABRA3 GABRD GABRQ GABRA4 GABRG2 GABRB1 GABRB2 GABRE GABRA2 GABRA6 GABRB3 GABRG3 GABRP
